Organism: Homo sapiens
Source: Enrichr library Rummagene kinases
Set type: gene sets mined from supplementary tables of open-access papers
Resource: https://rummagene.com/

Genes (121):
SH3GLB2, SUN1, INTS3, MAN2C1, LUC7L3, SPSB3, RBM39, SRRT, FCHSD1, TUG1, UBE2G2, SUPT7L, SMURF1, LDB1, OGT, FYRD1, INPPL1, THOC2, PARP6, RBM6, STAT6, IKBKB, STAT2, ACADVL, NAXD,
MFSD8, ARGLU1, ATP13A1, RXRB, IST1, FAAP100, DNAJA4, SLC17A9, SLC25A28, RHBDF1, MAU2, SRRM2, TRPC4AP, SRSF2, MFN1, AUP1, CYBC1, ARFGAP1, STK38, NISCH, EPS8L2, MARCHF6, EWSR1, PAN2, ATG4B,
MAT2A, TRMT2A, AKAP17BP, CLK2, WDR73, CUL7, MSL3, FHIP2B, TSC2, TRPT1, NEK9, STX4, CMTR1, ANKZF1, LZTR1, HNRNPH1, DCAF8, ZDHHC8, SRSF1, DGKA, DDX17, ERCC3, USF1, ACTR1B, CDK2,
ZSWIM8, ZNF316, AKAP17A, CTTN, ECHDC2, DCAF5, GDI1, TIAL1, PIP4K2B, RSAD1, METTL17, GGA1, PHKG2, IP6K2, EDC4, TANGO2, TMEM259, GTPBP2, PLXNB1, SLC38A2, GGA2, DVL3, CDK5RAP3, PTCD3, PTPN23,
GBA2, CCNL1, NPEPPS, CDK10, DDX55, FBXO9, OXA1L, ACIN1, SRRM1, TRMU, ZMIZ2, RHOT2, RAD9A, TIA1, ANGEL2, GANAB, TMEM63A, HDAC6, SPPL2B, SF3B1, IKBKG

Gene list: PMC7733475-41525 2020 159 MOESM13 ESM.xlsx-correlation RBP IR-Unnamed 4 INSR
Study: PMC7733475
